Organism: Homo sapiens
Source: Harmonizome dataset CCLE Cell Line Proteomics
Set type: cell line
Association: gene-cell line associations by differential expression of genes across cell lines
Measurement: protein expression by mass spectrometry

Genes (307):
SULT1A3, AKAP4, PARP12, ZMAT5, ATP5MC2, H1-10, ADAMTSL4, VTI1B, GALNT14, LIAT1, LDB1, BCL7C, SLC39A1, NPC1, RAB8A, WWOX, ASF1B, COMMD6, PMF1-BGLAP, ANKRD16, KTI12, PCID2, CGGBP1, ZC3H3, MTRF1,
PDE4DIP, SDC1, TSR3, NDUFA3, SH2B1, PES1, RAB1B, LAMB3, SLC52A1, ACSL4, PABPC1L, ALDH3A1, MAPKAP1, PHIP, STING1, MAP7D1, RAP1B, DPP7, OSGEPL1, FBXW9, CHMP2B, MOSPD1, CNOT11, UQCC4, GUF1,
CDAN1, ABCB6, CPSF4, BAD, TFEB, FIP1L1, SNRPD1, NFIC, BCKDK, PAICS, SLC12A5, BICD2, RPL4, CHST12, DSE, CNBP, SPCS3, GSTA5, COPZ1, LOXL3, RBM27, FAM219A, KRT17, ARPIN, NPEPL1,
STARD9, PDHB, PODXL2, GTF2H5, PANK3, COQ10A, ETFA, PRKAA1, FTO, SLC27A3, MGST3, UBA2, DACH1, POLM, CLMN, ACSS2, PEBP1, RASSF2, ARL6IP5, ATP9A, EXOC6B, LRIG1, IGF2BP3, POLE4, HERC5,
BAX, SLU7, MTSS1, UBXN4, MAGEB2, SRSF4, ELOVL5, TCIRG1, MYL6, SPATS2, PSMA5, SAMD9L, LSM12, CCNL2, IFT38, PHLDB2, GMFG, RXRA, CREB1, AZGP1, TYW3, POLR2M, NDUFB5, SIGMAR1, WDR89,
PYCR2, ORC5, TAMM41, RRBP1, DOCK4, ZDHHC20, SMARCD3, ZNF184, NPM3, ADH5, ANXA11, ATPAF2, CLPP, SERPINB6, CCAR2, GCLM, LRCH1, FOCAD, LARP1B, FBN2, ANGEL1, LIMA1, TMEM181, HLA-DPA1, RASSF5,
NUP62, YWHAE, RBBP4, COLGALT1, CADM1, XPA, PSMD4, TLK2, DCDC1, TUBA4A, ANXA13, GPN1, PGRMC2, CRYBG1, APMAP, SPRED1, TOR2A, RUSF1, NUDT21, TCEA1, EDEM2, MAP1B, ZWINT, AMH, KRT19,
CWF19L1, SLC50A1, DGKD, VPS37A, THOC2, ECI1, LAMB2, MAPRE2, COX7A2, SEC31A, ALB, CSNK1E, CIB1, DGAT1, GAS7, TASP1, NIBAN1, ADPRH, PPIA, MYO1G, NDUFB6, TCEAL1, DNAJC12, VSNL1, BUD31,
ETF1, SH3GLB2, AP1S2, ACTR1A, PET100, ETFDH, ITM2C, URB1, PAFAH1B1, PRCP, USP24, ZC3HAV1, TSPO, KIF15, DHX40, FBXW11, ARL6IP1, RPL27A, PPM1L, MAGEA2, UBL3, RAB3IP, LRRC8E, SLC25A24, PDCD11,
STC2, CALD1, HUWE1, ARHGAP4, GAB1, NOMO2, POLR3G, PSMB9, DCAF8L2, GATAD2A, APOBR, MAPK6, SF3B2, EIF4EBP2, THOC3, EIF4G2, KLC4, MRNIP, ABRACL, RBMY1B, KDELR1, EP400P1, CHMP1A, YY1AP1, TNFRSF21,
PURB, SUMF2, MPZL1, BCAS2, ZW10, H1-4, LIMCH1, PPT1, AIF1, RPS18, SACM1L, PLS1, TENM3, DENND4B, NBEAL2, TRANK1, MORC3, CDC16, RAB39B, RBM17, RBM23, PSMD2, DCAF7, DNAJB11, NXF1,
RAB13, LDHB, XPO7, ALAS1, MTDH, E2F5, LRIG2, PHF1, YWHAB, S100A10, BCL7B, SNRNP200, HSPA4, ASAP2, ATP5F1B, VPS35, HINT2, BSDC1, MBOAT1, SKP2, COL11A1, UCHL5, RBBP7, BAZ1B, HEMGN,
COL17A1, NEK9, NAPRT, CCDC57, STRAP, UQCRH, TAPBP

Gene set: HEC59_ENDOMETRIUM
Endometrial Carcinoma cell line (Cancer Cell Line Encyclopedia)
Link: https://depmap.org/portal/cell_line/HEC59_ENDOMETRIUM
